determination of left/right asymmetry in lateral mesoderm (GO:0003140)
Mus musculus, miEAA, GO Annotations indirect mature

microRNAs (23):
mmu-miR-125b-5p, mmu-miR-126a-5p, mmu-miR-17-5p, mmu-miR-1912-3p, mmu-miR-210-3p, mmu-miR-324-5p, mmu-miR-326-3p, mmu-miR-344d-3p, mmu-miR-344e-3p, mmu-miR-410-3p, mmu-miR-425-5p, mmu-miR-466d-5p, mmu-miR-466h-5p, mmu-miR-466i-5p, mmu-miR-466j, mmu-miR-466k, mmu-miR-466l-5p, mmu-miR-466m-5p, mmu-miR-466n-5p, mmu-miR-669a-3-3p, mmu-miR-669a-3p, mmu-miR-669m-5p, mmu-miR-669o-3p
